Organism: Homo sapiens
Source: Enrichr library Orphanet Augmented 2021
Set type: genes associated with a disease
Resource: http://www.orphadata.org/

Genes (101):
CDC23 NPM1 RPF2 DCPH1 TSFM METAP2 ACTL6A COQ3 MRPL58 NIFK PSMC2 TBCE RIOK2 MTFR1 OLA1 PFDN4 EIF3M PSMA4 DDX1 GLO1 DRG1 NMD3 DCAF13 RMND1 MTERF3
TATDN1 TMA16 PEX3 MRPL45 MRPL13 SRP54 YARS2 TRMT10A MRPL47 TIMM8A MTIF2 CCT8 CLNS1A FARSB NUDCD1 WARS2 MRPL39 NTAQ1 NDUFAF2 TSN PDCD2 RAN IMMT CPSF3 RPE
METTL5 NARS2 TIMM23 LEO1 EIF3E COQ5 SAAL1 CSE1L NDC1 TFB1M SNRPE COIL MRPL3 NOL11 CENPQ DARS2 YAE1 TRMT10C DPM1 VTA1 MRPS9 RARS1 MRPS35 MRPL19 PSMG1
EIF2A RPP40 LRPPRC CHCHD4 EIF2B3 ORC5 MTCH2 NIF3L1 EIF2S1 RTN4IP1 RSL1D1 ALG8 ORC3 MTX2 MAIP1 MRPL1 MRPS27 MRPS22 MIX23 PSMD14 INTS13 ABCE1 CHCHD3 TFB2M KNSTRN
MRPL30

Set: Combined oxidative phosphorylation defect type 11 ORPHA:324535
